Organism: Mus musculus
Source: Alliance of Genome Resources curated wild-type expression
Aspect: anatomical structure

Genes expressed here (6):
- Col2a1 (collagen, type II, alpha 1): (TS26, RNA in situ) PMID:8204907
- Dpyd (dihydropyrimidine dehydrogenase): (TS23, RNA in situ) PMID:21267068
- Plxna1 (plexin A1): (TS24, immunohistochemistry) PMID:11241833; (TS24, RNA in situ) PMID:11241833
- Plxna4 (plexin A4): (TS24, RNA in situ) PMID:12591607
- Rxrg (retinoid X receptor gamma): (TS23, RNA in situ) PMID:8199055
- Sall1 (spalt like transcription factor 1): (TS23, RNA in situ) PMID:21267068

Structure: labyrinth epithelium
Identifier: EMAPA:17817
Parent terms: is a inner ear epithelium; part of inner ear labyrinth
